Gene set: H322 Cytosol C3 30609389
Species: Homo sapiens
Database: Enrichr library SubCell BarCode
Set type: proteins located in a subcellular compartment
Resource: http://www.subcellbarcode.org/

Genes (32):
AHSA1, ANXA7, ARAP1, ARFGAP2, ARHGAP18, ARHGEF16, BCAR1, C8orf76, CARD8, DENND1B, ERCC6L, ETNK2, GUCY1A1, IRAK4, IST1, MYO1E, NCDN, OXSR1, PIK3CA, PKN1, PTRHD1, RALGPS2, RIPK1, RIPK2, RPS6KA1,
SH3RF3, STK11, STK38, THTPA, TICAM1, TTPAL, UBE2Q2
